Gene list: trim5
Organism: Homo sapiens
Source: Harmonizome dataset GeneRIF Biological Term Annotations
Set type: biological term
Association: gene-biological term associations from literature-supported statements describing functions of genes
Measurement: association by literature curation
tripartite motif containing 5. The protein encoded by this gene is a member of the tripartite motif (TRIM) family. The TRIM motif includes three zinc-binding domains, a RING, a B-box type 1 and a B-box type 2, and a coiled-coil region. The protein forms homo-oligomers via the coilel-coil region and localizes to cytoplasmic bodies. It appears to function as a E3 ubiquitin-ligase and ubiqutinates itself to regulate its subcellular localization. It may play a role in retroviral restriction. Multiple alternatively spliced transcript variants encoding different isoforms have been described for this gene. [provided by RefSeq, Dec 2009] (NCBI Entrez Gene Database, 85363)

Genes (13):
- APOBEC3G (apolipoprotein B mRNA editing enzyme catalytic subunit 3G)
- BST2 (bone marrow stromal cell antigen 2)
- PPIA (peptidylprolyl isomerase A)
- RARA (retinoic acid receptor alpha)
- RARB (retinoic acid receptor beta)
- RARG (retinoic acid receptor gamma)
- RIGI (RNA sensor RIG-I)
- RXRA (retinoid X receptor alpha)
- SAMHD1 (SAM and HD domain containing deoxynucleoside triphosphate triphosphohydrolase 1)
- TLR3 (toll like receptor 3)
- TOP2B (DNA topoisomerase II beta)
- TRIM22 (tripartite motif containing 22)
- TRIM5 (tripartite motif containing 5)
